Curated Gene Ontology annotations of one organism
Evidence codes: ISS sequence or structural similarity

cytochrome-c oxidase activity (molecular function, GO:0004129)
- MT-CO2 (Cytochrome c oxidase subunit 2): enables, ISS; contributes to, ISS
- MT-CO1 (Cytochrome c oxidase subunit 1): enables, ISS; contributes to, ISS

mitochondrial inner membrane (cellular component, GO:0005743)
- MT-CO2: located in, ISS
- MT-CYB (Cytochrome b): located in, ISS
- MT-CO1: located in, ISS

respiratory chain complex IV (cellular component, GO:0045277)
- MT-CO2: part of, ISS
- MT-CO1: part of, ISS

Organism: Canis simensis
